membrane organization
Arabidopsis thaliana, Gene Ontology annotations

A process which results in the assembly, arrangement of constituent parts, or disassembly of a membrane. A membrane is a double layer of lipid molecules that encloses all cells, and, in eukaryotes, many organelles; may be a single or double lipid bilayer; also includes associated proteins.

Identifier: GO:0061024
Synonyms: cellular membrane organisation; cellular membrane organization; membrane organisation
Parent terms: is a cellular component organization
Child terms with annotated genes: phospholipid transfer to membrane (1); vesicle budding from membrane (46); nuclear envelope organization (11); mitochondrial membrane organization (29); plasma membrane organization (8); plastid membrane organization (59); membrane invagination (1); membrane disassembly (1); membrane raft organization (1); protein transport within lipid bilayer (1); protein insertion into membrane (29); membrane fusion (71); membrane assembly (7); nuclear membrane organization (11); membrane fission (1); endoplasmic reticulum membrane organization (14); regulation of membrane lipid distribution (24); membrane bending (2); trans-Golgi network membrane organization (3); intermembrane lipid transfer (29)
Aspect: biological process
Evidence codes: IBA biological aspect of ancestor

Genes annotated directly (3):
- SAR1B (secretion-associated RAS 1B): involved in, IBA
- SAR2 (secretion-associated RAS super family 2): involved in, IBA
- SARA1A (secretion-associated RAS super family 1): involved in, IBA

Further genes annotated to more specific terms (292):
ABCI7, ACA.l, ACD11, ACDO1, AGD8, AGD9, ALA1, ALA2, ALA3, ALB3, ALB4, ALIS1, ALIS5, APG2, APG3, APG9, AT1G01910, AT1G03050, AT1G05020, AT1G05520, AT1G08350, AT1G14686, AT1G14910, AT1G16225, AT1G16230,
AT1G16360, AT1G17500, AT1G18320, AT1G18830, AT1G19650, AT1G20110, AT1G21790, AT1G22180, AT1G25240, AT1G26130, AT1G27695, AT1G28530, AT1G33340, AT1G51270, AT1G54110, AT1G54280, AT1G54320, AT1G55690, AT1G56190, AT1G65080, AT1G68110, AT1G68710, AT1G72700, AT1G72960, AT1G75170,
AT1G75370, AT2G01600, AT2G01920, AT2G04540, AT2G04940, AT2G16380, AT2G18180, AT2G19080, AT2G21520, AT2G21630, AT2G23400, AT2G23830, AT2G25430, AT2G27460, AT2G30050, AT2G31690, AT2G36300, AT2G46455, AT3G01340, AT3G04830, AT3G07910, AT3G10350, AT3G11070, AT3G13900, AT3G22690,
AT3G23660, AT3G24840, AT3G25120, AT3G25610, AT3G27870, AT3G44370, AT3G49560, AT3G50380, AT3G52760, AT3G58830, AT3G61320, AT3G63460, AT4G00170, AT4G01150, AT4G01810, AT4G02650, AT4G05060, AT4G08690, AT4G12590, AT4G13200, AT4G14160, AT4G16444, AT4G17140, AT4G21450, AT4G24330,
AT4G25940, AT4G26670, AT4G31430, AT4G32285, AT4G32640, AT4G36640, AT4G39170, AT4G39670, AT4G39690, AT4G40080, AT5G03345, AT5G03900, AT5G05520, AT5G05710, AT5G07960, AT5G08050, AT5G10410, AT5G11560, AT5G19540, AT5G20200, AT5G24650, AT5G24740, AT5G28220, AT5G28750, AT5G35200,
AT5G43670, AT5G46150, AT5G46560, AT5G47180, AT5G47510, AT5G49945, AT5G52270, AT5G55510, AT5G56160, AT5G57200, AT5G58784, AT5G60335, AT5G60730, AT5G63060, AT5G63220, AT5G65370, ATBET12, ATOEP16-4, AtSec20, ATSYP24, ATYKT62, CAS1, CEF, CLC-E, COR15A,
COW1, CPFTSY, CPT, cPT4, cPT5, cPT6, DMP1, EDA3, EGY1, EMB1303, EMB269, emb2731, emb2737, ERMO2, FLOT1, FZL, GC6, GCD1, GFA2, GLTP1, GLTP2, GLTP3, GOS11, GOS12, GP ALPHA 1,
HIR2, HIT1, KCO6, KMS1, KMS2, LOX1, LTP2, MAMI, MEE67, MEMB11, MEMB12, MGD1, MGT10, NAP7, NOA1, NPQ4, NPSN11, NPSN12, NPSN13, NSI, NUP1, OEP16-3, OXA1, OXA1L, PAP2,
PBCP, PDE149, PGK1, PGP1, PH1, PLSP1, Plsp2A, PSB29, PSI-P, PTAC14, PTAC4, PTAC7, PVA12, RHD3, RL2, RPA, RPL21C, SAR1, SCY1, SCY2, SEC14, SEC22, SETH5, SFH12, SFH3,
SGR4, SKL1, SNAP29, SNAP30, SNAP33, SNF7.1, SNF7.2, SYCO ARATH, SYP111, SYP112, SYP121, SYP122, SYP123, SYP124, SYP125, SYP131, SYP132, SYP21, SYP23, SYP31, SYP32, SYP41, SYP42, SYP43, SYP51,
SYP52, SYP61, SYP71, SYP72, SYP73, SYP81, SYTA, TET8, TIM10, TIM13, TIM17-2, TNO1, TOM20-1, TOM20-2, TOM20-3, TOM20-4, TPP, VAM3, VAMP711, VAMP712, VAMP713, VAMP714, VAMP721, VAMP723, VAMP724,
VAMP725, VAMP726, VAMP727, VAP27-1, VAP27-2, VAR2, VCL1, VPS2.1, VPS20.1, VPS20.2, VPS24.1, VPS41, VPS60.1, VPS60.2, VTI13, VTI1B, YKT61
